microRNA set: TRIM13
Species: Homo sapiens
Database: miEAA, NPInter mature

microRNAs (4):
hsa-miR-1229-3p, hsa-miR-338-3p, hsa-miR-377-3p, hsa-miR-570-3p
